GlyGen Glycosylated Proteins
Organism: Homo sapiens
Source: Harmonizome
Proteins glycosylated by saccharide ligands from glycosylation site citations

## G76012OT
Genes: MMP1, PAEP

## G22276PO
Genes: HP, HPX, KNG1

## G08527WT
Genes: F11, VTN

## G48818KL
Genes: TNF

## G98259QP
Genes: EPO, PLAT

## G30871VQ
Genes: CSN3

## G88976TU
Genes: EPO

## G84390MS
Genes: EPO

## G08185DV
Genes: CGA, TSHB

## G47644PP
Genes: ACP2, LGALS3BP, MAN2B1

## G54956ME
Genes: PROC

## G70649KP
Genes: F9

## G86186US
Genes: CSN3

## G17433EW
Genes: IGHE

## G50329HB
Genes: ORM2

## G91158SA
Genes: ACP3, CLU

## G17827EU
Genes: F9

## G46283XF
Genes: PTGDS

## G62765SF
Genes: EPO, PLAT

## G84543RP
Genes: EGFR

## G93500PH
Genes: PSAP

## G82779CI
Genes: PLAT

## G27102CT
Genes: IGHE, ITIH4, SIGLEC5, SIGLEC7, SIGLEC8

## G75365RL
Genes: ACE2

## G17751ZM
Genes: IGHM

## G29011JC
Genes: IFNG

## G15569GG
Genes: AMBP, PTGDS

## G00551JZ
Genes: EPO

## G88619MM
Genes: ACE, ART4, CP, LEPR, MARCO

## G37166HP
Genes: CD4

